Organism: Homo sapiens
Source: Harmonizome dataset GO Biological Process Annotations 2025
Set type: biological process
Association: gene-biological process associations from curated gene annotations
Measurement: association by literature curation

Genes (37):
TNNT2 DMPK ACE KCNQ1 HSPB7 TPM1 KCNIP2 KCND2 KCNE5 MYH6 PLN CACNA1H KCNMB3 CAMK2D KCNIP1 CAV3 AGXT KCNJ12 KCNMB4 FOXN4 AGER ADORA3 BDKRB2 ECE1 CELF2
FXYD1 KCND3 AGTR1 PER2 TH ACE2 TMIGD3 CYP2J2 DES S100A1 TBX2 APP

Gene list: regulation of blood circulation
Any process that modulates the frequency, rate or extent of blood circulation. (Gene Ontology, GO_1903522)
Link: http://amigo.geneontology.org/amigo/term/GO:1903522
